ZNF735 (zinc finger protein 735)
Homo sapiens, ChEA3 tissue library, adipose

Content: genes co-expressed with the factor in samples of this tissue

Co-expressed genes (300):
OR4D2, OR14I1, MTCYBP12, TUBAP1, XAGE1B, RIT2, RP11-185O21.1, NMNAT1P3, OR11K2P, MTCO3P29, RP11-417J1.3, RP11-747H12.3, RP5-859I17.3, CHAT, RP11-294C11.11, RPL5P31, MTND1P24, CTC-457E21.4, MTND6P10, KLHL1, OR6Y1, WASF1P1, CDC27P3, OR2Z1, RP6-43L17.2,
MAGEB6, E2F4P1, USP17L20, OR4D7P, OR2T1, MTCYBP5, GPR101, OR56A3, OR2G3, SERPINA7, KCNK18, AGBL4, AK6P1, OR10K1, KRTAP10-12, TCHHL1, OPRPN, TAS2R7, REXO1L12P, MRRFP1, RP11-1109M24.15, OR56A4, RP11-1217F2.17, RP11-159H10.1, AC126365.1,
SPATA16, ZNF725P, IGHV3OR16-7, RP11-419C19.3, OR52S1P, OR4C48P, RP11-73B2.3, MTND1P35, OR13F1, KIR3DL3, OR2T34, HTR4, GOLGA8F, NF1P4, KNOP1P5, KRT8P22, TMCO5A, RP11-281B1.2, OR7E66P, RP11-294C11.10, HNRNPDP1, IL9RP4, OR11H13P, MTND5P7, OR2AT4,
KCNB2, HNRNPA1P23, OR51G1, OR6P1, RP11-65B23.3, OR1I1, RP11-344N17.15, LY6L, RP11-313I2.7, OR2AF1P, OR9Q2, PAEP, OR3A4P, MTCO1P49, VN1R38P, OTX2, RP11-463C8.5, NPM1P30, PRSS55, PCDHGC4, OR1D2, BCL9P1, OR2V1, IMPG2, OR1D4,
EXOSC3P2, RPL5P19, CTD-2571E19.3, OR1A2, RP11-505K1.1, OR5M5P, VWC2L, VN1R66P, EEF1GP6, TPRX1, RP11-1217F2.9, C2orf78, MTCYBP23, MTCO1P23, AK6P2, OR11G1P, VN1R33P, CCNT2P1, RP11-144M17.1, SSX5, TPM3P2, RP11-125H8.1, MTND4P2, MTND4P21, OR8D1,
TRGV9, UBE2DNL, HNRNPA1P6, SPATA31D4, GUSBP12, PES1P1, CST4, OR6M2P, AC092578.1, OR5F2P, MTND6P2, OPN1MW3, SAGE4P, RP11-14I2.2, CT45A2, KRTAP10-5, MTCO2P1, GS1-388B5.1, OR8G1, MTND5P9, OR10H2, OR51A3P, OR2B11, OR6D1P, ARHGAP42P4,
OR6B2, RPL5P20, OR4F1P, RNASE11, PRR20A, PRR20B, PRR20D, PRR20E, C1orf94, OR10H4, HTR3D, OR5AP1P, AC140725.8, MTCYBP20, H2AC3P, MTCO3P42, MTND6P9, MTCO1P48, OR10J6P, KRT18P56, RP11-25D10.2, DIPK1C, ZNF859P, MTCYBP19, MGC2752,
SPMIP8, MTND6P17, KLF2P1, OR1L8, XXBAC-BCX105G6.12, PRR20C, SPANXN1, ZNF734P, OPN1LW, OR6K6, MTCO3P18, DCAF8L1, RP11-638I8.1, OR6K3, RESP18, AC079248.1, PRPS1L1, AC139712.2, SCN2B, OR4H6P, ST13P12, MTND5P21, OR2AJ1, TTLL2, TRPC5,
EXD1, DDX3P3, GABRQ, GOLGA6L6, OR1P1, FRMPD2, RP11-97C18.1, RP1-172B20.6, AL356289.1, TFAP2D, OR4P4, ODAPH, MIPEPP2, PRAMEF8, CTB-88F18.4, RP11-247I13.6, AVPR1B, MBL2, OR2T7, SMR3B, OR51P1P, SMR3A, SLC19A4P, PCDH11X, RP11-219H23.2,
RP5-884C9.3, MTND6P15, RPL5P21, OR11I1P, DGAT2L6, GPR12, RP11-640M9.4, OR5J7P, UBTFL1, OR10N1P, GGT2P, PHF21B, OR5B21, EDDM3A, HNRNPA1P24, OR11H5P, OR52B1P, DNAJA1P1, OR2T12, OR8U3, SLC9A4, RP11-498E11.2, MTND2P32, MTCO3P10, AC136352.1,
OR6U2P, RP11-375A20.1, PROP1, IFNA7, RP11-1082I11.2, AC007390.4, IGHV3-76, SSX3, OR4T1P, KRT42P, RP11-279E1.1, GNRHR2, ADAM29, CRLF2, AL672296.1, HMGB1P32, TMEM52B, SRRM1P3, RP11-552E4.3, NPAP1P2, LRRK1, GU182357.6, MUC13, AE000658.25, MTCO1P25,
SLC7A15P, SINHCAFP3, ADAM3A, TMEM207, TMEM95, SPATA31A6, FSHR, FOXD4L6, ZPR1, OR5BL1P, MTND5P32, CARTPT, OR2G1P, ADGRG4, OR2H5P, MS4A18, RP11-131O15.2, MTND5P29, GRM1, HNRNPA3P14, DGKB, XKR9, HNRNPA3P16, OR6K2, CH17-53B9.4
